Organism: Macaca mulatta
Source: Gene Ontology annotations
Aspect: molecular function
Evidence codes: IEA electronic annotation

Genes annotated directly: enables, IEA (28):
- ARID5A (AT-rich interaction domain 5A)
- CCDC62 (coiled-coil domain containing 62)
- CNOT1 (CCR4-NOT transcription complex subunit 1)
- CTNNB1 (catenin beta 1)
- DCAF1 (DDB1 and CUL4 associated factor 1)
- DDX54 (DEAD-box helicase 54)
- DNAAF4 (dynein axonemal assembly factor 4)
- ESR1
- LATS1 (large tumor suppressor kinase 1)
- LCOR
- LEF1 (lymphoid enhancer binding factor 1)
- MED1 (mediator complex subunit 1)
- MMS19 (MMS19 cytosolic iron-sulfur assembly component)
- NCOA1
- NKX3-1 (NK3 homeobox 1)
- NRIP1
- PADI2 (peptidyl arginine deiminase 2)
- PAGR1 (PAXIP1 associated glutamate rich protein 1)
- PPARGC1B (PPARG coactivator 1 beta)
- PRMT2 (protein arginine methyltransferase 2)
- SRARP (steroid receptor associated and regulated protein)
- STRN (striatin)
- TACC1 (transforming acidic coiled-coil containing protein 1)
- TAF10 (TATA-box binding protein associated factor 10)
- TRIP4 (thyroid hormone receptor interactor 4)
- WBP2 (WW domain binding protein 2)
- WIPI1 (WD repeat domain, phosphoinositide interacting 1)
- ZNF366 (zinc finger protein 366)

GO term: nuclear estrogen receptor binding
Binding to a nuclear estrogen receptor.
Identifier: GO:0030331
Parent terms: is a nuclear receptor binding
